mmu-miR-3098-3p
Mus musculus, Enrichr library miRTarBase 2017

Set type: experimentally supported targets of a microRNA
Resource: http://mirtarbase.mbc.nctu.edu.tw/

Genes (13):
- Adcy1 (adenylate cyclase 1)
- Bcl2 (B cell leukemia/lymphoma 2)
- Cpm (carboxypeptidase M)
- Cpox (coproporphyrinogen oxidase)
- Dmbx1 (diencephalon/mesencephalon homeobox 1)
- Elavl3 (ELAV like RNA binding protein 3)
- Lars2 (leucyl-tRNA synthetase, mitochondrial)
- Mbtps2 (membrane-bound transcription factor peptidase, site 2)
- Mrps14 (mitochondrial ribosomal protein S14)
- Prkce (protein kinase C, epsilon)
- Prrc1 (proline-rich coiled-coil 1)
- Rragd (Ras-related GTP binding D)
- Sap18 (Sin3A-associated polypeptide 18)
